Relations of Homo sapiens KCNE4 in MSigDB transcription factor motif sets, through Pathway Commons

KCNE4 has its expression controlled by ARNT; IRF1; IRF2; LEF1; MAFG; MAX; MAZ; MYC; PAX2; PAX3; REPIN1; STAT1; STAT2.